# PMC9036065-Table8.XLSX-SP42 Vs SP LP7 Down-Targets

Organism: Homo sapiens
Source: Enrichr library Rummagene signatures
Set type: gene sets mined from supplementary tables of open-access papers
Resource: https://rummagene.com/

Labelled down (64):
RAB11B, UBA52, ACRV1, EGFL7, NEK10, ATP2A2, CRLF1, TH, BRF1, BLCAP, SRC, SLFN11, KLHL26, SLFN13, PLCXD1, INF2, ABO, KANK3, MBD3L1, CDCA4, AP2B1, KXD1, STT3A, ANGPTL4, IGF2,
FCRL5, RGS13, MED22, CEMIP, NPPC, SLFN14, ELL, AHNAK2, GTPBP6, TMEM59L, AGPAT2, GRIN2B, NDUFA7, ANO10, FEZ1, CERS4, SIVA1, EI24, AGBL4, GPT, AKT1, NNAT, MESD, GPR132, ABHD17C,
CD320, FCRL3, FKBP8, CHEK1, ADSS1, SSBP4, IFT81, BTBD6, ISYNA1, HNRNPM, PEX12, PPP1R16A, RGS1, SURF6

Study: PMC9036065
